Gene set: DND41 HAEMATOPOIETIC AND LYMPHOID TISSUE
Species: Homo sapiens
Database: Enrichr library Cancer Cell Line Encyclopedia
Set type: genes highly expressed in a cancer cell line relative to other lines
Resource: https://portals.broadinstitute.org/ccle/home

Genes (264):
SEPTIN1, ABCA17P, ABCC8, ACADS, ACAP1, ACSS1, ADA, ADAM21, ADAMTS17, ADARB2-AS1, AGER, AMBRA1, ANKMY1, ANXA2R, APBB1IP, APOL4, ARHGEF1, ARIH2OS, ARPP21, ATF5, ATP6AP1L, BCL11B, BCORP1, BLK, BMPR1B,
BRME1, C16orf86, C21orf58, C2CD4B, CALHM6, CAPSL, CARINH, CASP2, CASTOR1, CCDC61, CCND3, CD1A, CD1B, CD1E, CD244, CD247, CD300A, CD38, CD3D, CD3E, CD3G, CD7, CD79A, CD96, CD99P1,
CDPF1, CHI3L2, CHST2, CISH, CLEC4A, CUL9, CYSLTR2, DCP2, DNTT, DSCAML1, DTX1, ENPEP, EPHB6, EVI5L, FAM53B, FGD5, FGR, FHIT, FOXD2-AS1, FXYD6, GAB2, GAB3, GBP4, GBP5, GIMAP1,
GIMAP2, GIMAP6, GIMAP7, GM2A, GNA15, GPR174, GRAMD4, GRAP2, GTSE1-DT, GVINP1, H1-3, H2AC4, H2BC13, H2BC3, H3C1, H3C11, H3C2, H3C3, H3C7, H4C13, H4C2, H4C5, H6PD, HAR1A, HASPIN,
HCFC1, HCG27, HDAC4, HEMK1, HIF1AN, HIVEP3, HMHB1, ICOS, IGHV1-2, IGHV3-9, IGHV4-34, IGLL1, IL2RG, IL32, INPP5K, ITGB2, ITK, KANSL3, KCNJ11, KIRREL2, LAIR1, LCK, LCT, LDLRAD4, LEF1,
LIMS2, LINC00226, LINC00324, LINC00921, LINC01553, LINC01816, LINC03040, LOC100128590, LOC100130503, LOC100131316, LOC100289187, LOC100506047, LOC100506776, LOC100507039, LOC100507111, LOC100507600, LOC100652791, LOC338739, LOC339822, LOC386597, LOC389043, LOC641518, LOC643733, LOC728084, LOC728743,
LOC729296, LOC79015, LRCH4, LTB, LZTS1, MAL, MC5R, MIR210HG, MIR646HG, MNMIP1, MOB3A, MTUS2, MXD3, MYO7B, NCR3, NDST3, NEMP2, NKG7, NLGN4X, NOTCH1, NRF1, NUDT9P1, OSM, PAFAH2, PARP15,
PARVG, PDE6B, PGK1, PIK3CD, PIK3R5, PIK3R6, PIM1, PLCH1, POLG, PPM1M, PRKAR1B, PRKCH, PRKCQ, PRMT7, PSD4, PTGDR2, PTGER2, PTPRCAP, RAB37, RAG1, RAG2, RCBTB2, RGS1, RGS18, RORB,
RPPH1, S1PR4, SASH3, SBF1, SELL, SFMBT2, SH2D1A, SIT1, SLA, SLC35F3, SMIM24, SMPD3, SNTG2, SNX20, SOCS1, SPNS3, SRPK2, STAT4, STK17B, STMN1, SYCE2, TASP1, TBC1D10C, TBC1D22B, TBCD,
TDRKH, TESPA1, TEX19, TFEC, THEMIS, TLX3, TMEM217, TMSB4Y, TNFSF8, TNRC6C, TRAF3IP2-AS1, TRAF3IP3, TRANK1, TRAT1, TRAV22, TRBC2, TRBV7-8, TRDC, TREML4, TSHR, TTC16, TTTY15, UBASH3A, UMODL1, USP44,
VIPR2, WAS, WT1, XPNPEP2, ZAP70, ZBTB14, ZNF101, ZNF22-AS1, ZNF236, ZNF497, ZNF549, ZNF71, ZP1, ZSCAN25
